Organism: Homo sapiens
Source: Harmonizome
Gene-disease associations sourced from curated repositories, GWAS catalogues, animal models and the scientific literature

Floppy Lid Syndrome: CALM1, CALM2, CALM3, ELN, MMP9, PPP1R3C
Brody Myopathy: ATP2A1, MSR1
  OMIM mapping confirmed by DO. [SN]. (Human Disease Ontology, DOID_0050692)
Low-Output Congestive Heart Failure: SLC25A3, TTN
Pulmonary Leukostasis: MUC1
Recurrent Peritonitis: CCL18, IL4
Osteopoikilosis, Isolated: LEMD3
Familial Acute Myeloid Leukemia: CEBPA, DDX41, HFM1, RUNX1
Intermittent Joint Effusion: MEFV, TNFRSF1A
Trichemmal Cyst: CTNNB1, MLH1
Duck Viral Enteritis: DHX58, DYRK3, IFIH1, IFNB1, IK, LGALS1
Degeneration Of Spine: BDNF, HAPLN1, KALRN, LIMK1, MAPT
Transient Hypogammaglobulinemia Of Infancy: CCL2, FCGR3B, TNF, TNFRSF13B
Anteroseptal Infarction: ACE
Homozygous Factor V Leiden Mutation: F2
Choroidal Dystrophy, Central Areolar 1: GUCY2D
Asbestos-Related Lung Carcinoma: TP53
Hyperproinsulinemia: CPE, EIF4G1, INS, INS-IGF2, NEUROG3, OGT
Fibrosis Of Corpus Cavernosum: LOX
Endocapillary Glomerulonephritis: CFH
Carcinoma Of The Renal Pelvis And Ureter: BCL2, TP53
Learning Disabled: FMR1
Overproduction Of Growth Hormone: GH1, IGF1
Abnormality Of Male Internal Genitalia: AMH, AMHR2, NR5A1, SOX9, SRY
  An abnormality of the male internal genitalia. (Human Phenotype Ontology, HP_0000022)
Giardia Duodenalis Infection: CTSB, TPI1
Experimental Organism Benign Basalioma: CFAP97
Low Anorectal Malformation: MYH14
Tuberculosis Chronic Pulmonary: FHIT
Igg Myeloma: CD14, IL6, SELPLG
Aplasia/Hypoplasia Of The Capital Femoral Epiphysis: COL11A2
  Absence or underdevelopment of the proximal epiphysis of the femur. (Human Phenotype Ontology, HP_0005003)
Catatonia, Malignant: CHRM4, FLNA, GYPA, GYPB, GYPE

Collection: DisGeNET Gene-Disease Associations
